GO term: negative regulation of cellular respiration
Species: Danio rerio
Database: Gene Ontology annotations
Description: Any process that stops, prevents or reduces the frequency, rate or extent of cellular respiration.
Identifier: GO:1901856
Synonyms: down regulation of cellular respiration; down regulation of oxidative metabolic process; down regulation of oxidative metabolism; down-regulation of cellular respiration; down-regulation of oxidative metabolic process; down-regulation of oxidative metabolism
Parent terms: is a negative regulation of metabolic process; is a regulation of cellular respiration
Regulates: negatively regulates cellular respiration
Child terms with annotated genes: negative regulation of oxidative phosphorylation (2)
Aspect: biological process
Evidence codes: IBA biological aspect of ancestor

Genes annotated directly (2):
- lyrm5a (LYR motif containing 5a): involved in, IBA
- lyrm5b (LYR motif containing 5b): involved in, IBA
